Organism: Mus musculus
Source: miEAA, GO Annotations indirect mature

microRNAs (146):
- mmu-miR-124-5p
- mmu-miR-126a-5p
- mmu-miR-466m-5p
- mmu-miR-344d-3p
- mmu-miR-326-3p
- mmu-miR-466h-5p
- mmu-miR-199a-5p
- mmu-miR-501-5p
- mmu-miR-141-3p
- mmu-miR-19b-3p
- mmu-miR-1912-3p
- mmu-miR-3971
- mmu-miR-342-3p
- mmu-miR-511-5p
- mmu-miR-410-3p
- mmu-miR-297a-5p
- mmu-miR-203-3p
- mmu-miR-466j
- mmu-miR-23a-3p
- mmu-miR-467f
- mmu-miR-3088-3p
- mmu-miR-139-5p
- mmu-miR-466i-5p
- mmu-miR-7b-5p
- mmu-miR-30c-5p
- mmu-miR-145a-5p
- mmu-miR-3071-5p
- mmu-miR-23b-3p
- mmu-miR-343
- mmu-miR-3064-5p
- mmu-miR-693-3p
- mmu-miR-669a-3-3p
- mmu-miR-669m-3p
- mmu-miR-1927
- mmu-miR-362-3p
- mmu-miR-194-5p
- mmu-miR-30a-5p
- mmu-miR-466n-5p
- mmu-miR-17-5p
- mmu-miR-3083-5p
- mmu-miR-202-5p
- mmu-miR-5129-5p
- mmu-miR-467g
- mmu-miR-1948-3p
- mmu-miR-301b-3p
- mmu-miR-1264-3p
- mmu-miR-466i-3p
- mmu-miR-3473a
- mmu-miR-223-3p
- mmu-miR-3102-5p
- mmu-miR-3473c
- mmu-miR-377-3p
- mmu-miR-669o-3p
- mmu-miR-3076-5p
- mmu-miR-344e-3p
- mmu-miR-541-5p
- mmu-miR-98-5p
- mmu-miR-467h
- mmu-miR-30e-5p
- mmu-miR-34b-5p
- mmu-miR-466f
- mmu-miR-669f-3p
- mmu-miR-340-5p
- mmu-miR-467e-5p
- mmu-miR-466d-3p
- mmu-miR-3067-5p
- mmu-miR-335-3p
- mmu-miR-376c-3p
- mmu-miR-466e-3p
- mmu-miR-129-5p
- mmu-miR-758-3p
- mmu-miR-742-3p
- mmu-miR-9-5p
- mmu-miR-200a-3p
- mmu-miR-1192
- mmu-miR-466q
- mmu-miR-324-5p
- mmu-miR-3470a
- mmu-miR-5101
- mmu-miR-202-3p
- mmu-miR-1971
- mmu-miR-1195
- mmu-miR-466n-3p
- mmu-miR-466l-5p
- mmu-miR-323-3p
- mmu-miR-466k
- mmu-miR-92a-3p
- mmu-miR-124-3p
- mmu-miR-26a-5p
- mmu-miR-694
- mmu-miR-466f-3p
- mmu-miR-503-5p
- mmu-miR-15a-5p
- mmu-miR-690
- mmu-miR-185-5p
- mmu-miR-495-3p
- mmu-miR-1981-5p
- mmu-miR-24-3p
- mmu-miR-208a-5p
- mmu-miR-741-3p
- mmu-miR-1198-5p
- mmu-miR-210-3p
- mmu-miR-546
- mmu-miR-3089-5p
- mmu-miR-31-5p
- mmu-miR-1968-5p
- mmu-miR-291b-3p
- mmu-miR-5126
- mmu-miR-1938
- mmu-let-7b-5p
- mmu-miR-692
- mmu-miR-297b-3p
- mmu-miR-324-3p
- mmu-miR-3061-3p
- mmu-miR-3101-5p
- mmu-miR-713
- mmu-miR-134-5p
- mmu-miR-3065-5p
- mmu-miR-3968
- mmu-miR-669m-5p
- mmu-miR-3085-3p
- mmu-miR-1896
- mmu-miR-669n
- mmu-miR-1955-3p
- mmu-miR-149-5p
- mmu-miR-3113-5p
- mmu-miR-190a-5p
- mmu-miR-669a-3p
- mmu-miR-532-5p
- mmu-miR-466d-5p
- mmu-miR-466a-3p
- mmu-miR-1958
- mmu-miR-669c-3p
- mmu-miR-181a-5p
- mmu-miR-882
- mmu-miR-712-5p
- mmu-miR-125b-5p
- mmu-miR-433-3p
- mmu-miR-20a-5p
- mmu-miR-136-5p
- mmu-miR-2136
- mmu-miR-425-5p
- mmu-miR-3087-3p
- mmu-miR-143-5p
- mmu-miR-1191a
- mmu-miR-329-3p

microRNA set: hair follicle development (GO:0001942)
